DNA (cytosine-5-)-methyltransferase activity
Rattus norvegicus, Gene Ontology annotations

Catalysis of the reaction: a 2'-deoxycytidine in DNA + S-adenosyl-L-methionine = a 5-methyl-2'-deoxycytidine in DNA + H+ + S-adenosyl-L-homocysteine.

Identifier: GO:0003886
Parent terms: is a S-adenosylmethionine-dependent methyltransferase activity; is a DNA-methyltransferase activity
Child terms with annotated genes: DNA (cytosine-5-)-methyltransferase activity, acting on CpG substrates (2)
Aspect: molecular function
Evidence codes: IBA biological aspect of ancestor; IDA direct assay; IEA electronic annotation; ISO sequence orthology; ISS sequence or structural similarity

Genes annotated directly (4):
- Dnmt1 (DNA methyltransferase 1): enables, IDA PMID:12473678; IEA; IBA; ISO
- Dnmt3a (DNA methyltransferase 3 alpha): enables, IEA; ISS; IBA; ISO; 1 more
- Dnmt3b (DNA methyltransferase 3 beta): enables, IEA; ISO
- Dnmt3c: enables, IEA

Shown not to apply (1):
- Dnmt3l (DNA methyltransferase 3 like): enables, ISO
